# mitotic G1 phase (GO:0000080)

Organism: Homo sapiens
Source: miEAA, GO Annotations indirect mature

microRNAs (1):
hsa-miR-335-5p
